positive regulation of IRE1-mediated unfolded protein response (GO:1903896)
Mus musculus, miEAA, GO Annotations indirect mature

microRNAs (6):
mmu-miR-3065-5p, mmu-miR-340-5p, mmu-miR-7b-5p, mmu-miR-186-5p, mmu-miR-223-3p, mmu-miR-3103-3p
